Organism: Mus musculus
Source: miEAA, GO Annotations indirect mature

microRNAs (41):
- mmu-miR-329-3p
- mmu-miR-125b-2-3p
- mmu-miR-410-3p
- mmu-miR-599
- mmu-miR-543-3p
- mmu-miR-292a-3p
- mmu-miR-1251-5p
- mmu-miR-1927
- mmu-miR-466i-3p
- mmu-miR-384-5p
- mmu-miR-290a-3p
- mmu-miR-340-5p
- mmu-miR-362-3p
- mmu-miR-1970
- mmu-miR-30d-5p
- mmu-miR-30c-5p
- mmu-miR-30b-5p
- mmu-miR-344d-3p
- mmu-miR-759
- mmu-miR-466m-3p
- mmu-miR-344e-3p
- mmu-miR-1894-3p
- mmu-miR-344f-3p
- mmu-miR-30e-5p
- mmu-miR-30a-5p
- mmu-miR-1943-5p
- mmu-miR-105
- mmu-miR-881-3p
- mmu-miR-875-3p
- mmu-let-7b-5p
- mmu-miR-224-5p
- mmu-miR-9-5p
- mmu-miR-466o-3p
- mmu-miR-3470b
- mmu-miR-495-3p
- mmu-miR-298-5p
- mmu-miR-320-3p
- mmu-miR-1192
- mmu-let-7e-5p
- mmu-miR-467a-5p
- mmu-miR-466f-3p

microRNA set: negative regulation of fibrinolysis (GO:0051918)
